regulation of nuclear division (GO:0051783)
Caenorhabditis elegans, WormEnrichr library Coexpression Predicted GO Biological Process 2018

Set type: genes predicted for the term from their co-expression with genes already linked to it

Genes (89):
- scc-1 (Sister chromatid cohesion protein 1)
- pcn-1 (Proliferating cell nuclear antigen)
- mex-5 (Zinc finger protein mex-5)
- hsr-9 (Protein hsr-9)
- gld-3 (Defective in germ line development protein 3)
- oma-2 (CCCH-type zinc finger protein oma-2)
- nasp-2 (Tetratricopeptide SHNi-TPR domain-containing protein)
- npp-22 (Nucleoporin ndc-1)
- gpd-1 (Glyceraldehyde-3-phosphate dehydrogenase 1)
- rfc-3 (Replication factor C subunit 3)
- bath-41 (BTB and MATH domain-containing protein 41)
- mei-1 (Meiotic spindle formation protein mei-1)
- inx-14 (Innexin-14)
- air-1 (Aurora kinase)
- orc-1 (Origin recognition complex subunit 1)
- fsn-1 (F-box/SPRY domain-containing protein 1)
- wee-1.3 (Membrane-associated tyrosine- and threonine-specific cdc2-inhibitory kinase wee-1.3)
- mes-1 (Protein mes-1)
- cdk-1 (Cyclin-dependent kinase 1)
- mes-4 (Histone-lysine N-methyltransferase mes-4)
- pigv-1 (GPI mannosyltransferase pigv-1)
- rad-51 (DNA repair protein RAD51 homolog)
- ifet-1 (Translational repressor ifet-1)
- mcm-7 (DNA replication licensing factor MCM7)
- usip-1 (U6 snRNA-specific terminal uridylyltransferase)
- F52B5.2 (Protein kinase domain-containing protein)
- cpb-3 (Cytoplasmic polyadenylation element-binding protein 3)
- npp-18 (Nucleoporin SEH1)
- spn-4 (RRM domain-containing protein)
- meg-3 (uncharacterized protein)
- pos-1 (RNA-binding protein pos-1)
- act-2 (Actin-2)
- pie-1 (Pharynx and intestine in excess protein 1)
- snpc-1.2 (SNAPc (Small Nuclear RNA Activating Complex) homolog)
- mig-5 (Segment polarity protein dishevelled homolog mig-5)
- mel-26 (Protein maternal effect lethal 26;Protein roadkill)
- ran-1 (GTP-binding nuclear protein ran-1)
- aos-1 (SUMO-activating enzyme subunit aos-1)
- patr-1 (Protein PAT1 homolog 1)
- ssup-72 (RNA polymerase II subunit A C-terminal domain phosphatase ssup-72)
- puf-5 (Pumilio domain-containing protein 5)
- dvc-1 (DNA-dependent metalloprotease dvc-1)
- usp-46 (Ubiquitin carboxyl-terminal hydrolase 46)
- lin-54 (CRC domain-containing protein;Protein lin-54)
- rpt-1 (26S proteasome regulatory subunit 7)
- tbp-1 (TATA-box-binding protein)
- C04B4.2 (EF-hand domain-containing protein)
- bath-42 (BTB and MATH domain-containing protein 42)
- pgap-1 (GPI inositol-deacylase)
- dscc-1 (Sister chromatid cohesion protein DCC1)
- zen-4 (Kinesin-like protein)
- meg-1 (Protein meg-1)
- zif-1 (Zinc finger-interacting factor 1)
- mcm-10 (Protein MCM10 homolog)
- inx-22 (Innexin)
- tbg-1 (Tubulin gamma chain)
- cyb-2.1 (G2/mitotic-specific cyclin-B)
- npp-19 (Nucleoporin NUP35)
- lag-1 (Suppressor of hairless protein homolog)
- zipt-11 (Zinc transporter ZIP11)
- hop-1 (Presenilin hop-1)
- meg-2 (Protein meg-2)
- plk-1 (Serine/threonine-protein kinase plk-1)
- daf-18 (Phosphatidylinositol 3,4,5-trisphosphate 3-phosphatase and dual-specificity protein phosphatase daf-18)
- pig-1 (Maternal embryonic leucine zipper kinase)
- edc-3 (DFDF domain-containing protein)
- tsp-12 (Tetraspanin-12)
- rae-1 (mRNA export factor rae-1)
- cyb-2.2 (Cyclin N-terminal domain-containing protein)
- zyg-11 (Early embryogenesis protein zyg-11)
- cpna-3 (VWFA domain-containing protein)
- tdpt-1 (5'-tyrosyl-DNA phosphodiesterase)
- let-49 (Mediator of RNA polymerase II transcription subunit 7)
- gfl-1 (YEATS domain-containing protein)
- mex-6 (Zinc finger protein mex-6)
- cdc-25.1 (M-phase inducer phosphatase cdc-25.1)
- ccnk-1 (Cyclin-like domain-containing protein)
- ima-1 (Importin subunit alpha-1)
- mrg-1 (Mortality factor related protein 1)
- ari-1.4 (Ariadne domain-containing protein;RBR-type E3 ubiquitin transferase)
- ubc-9 (SUMO-conjugating enzyme UBC9)
- meg-4 (J domain-containing protein)
- samp-1 (Transmembrane protein 201 homolog)
- fem-3 (Sex-determination protein fem-3)
- marc-3 (E3 ubiquitin-protein ligase marc-3)
- zipt-2.4 (Zinc transporter ZIP3)
- ergo-1 (Piwi domain-containing protein;Piwi-like protein ergo-1)
- sun-1 (Sun domain-containing protein 1)
- puf-6 (Pumilio domain-containing protein 6)
